Organism: Homo sapiens
Source: Harmonizome dataset DisGeNET Gene-Disease Associations
Set type: disease
Association: gene-disease associations curated from genetic association studies
Measurement: genetic association by data aggregation from genome-wide association and other genetic association studies

Genes (11):
- DNAJC6 (DnaJ heat shock protein family (Hsp40) member C6)
- PINK1 (PTEN induced kinase 1)
- SNCA (synuclein alpha)
- ATP13A2 (ATPase cation transporting 13A2)
- FBXO7 (F-box protein 7)
- GCH1 (GTP cyclohydrolase 1)
- HDAC6 (histone deacetylase 6)
- SYNJ1 (synaptojanin 1)
- LRRK2 (leucine rich repeat kinase 2)
- VPS13C (vacuolar protein sorting 13 homolog C)
- VPS35 (VPS35 retromer complex component)

Gene list: Atypical Parkinson Disease
Link: https://www.disgenet.org/browser/0/1/0/C1868596
